Organism: Mus musculus
Source: Enrichr library Azimuth 2023
Set type: marker genes of a cell type
Resource: https://azimuth.hubmapconsortium.org/

Genes (9):
Gm29260, Cd1d1, Sp8, Lockd, Cd24a, St8sia2, Draxin, Meis2, Gm17750

Gene list: Mouse Motor Cortex-cluster-Meis2+ GABAergic Neuron
